ETS2
Homo sapiens, Harmonizome dataset ChEA Transcription Factor Targets

v-ets avian erythroblastosis virus E26 oncogene homolog 2. This gene encodes a transcription factor which regulates genes involved in development and apoptosis. The encoded protein is also a protooncogene and shown to be involved in regulation of telomerase. A pseudogene of this gene is located on the X chromosome. Alternative splicing results in multiple transcript variants. [provided by RefSeq, Jan 2012] (NCBI Entrez Gene Database, 2114)

Link: http://www.ncbi.nlm.nih.gov/gene/2114
Set type: transcription factor
Association: target gene-transcription factor associations from low-throughput or high-throughput transcription factor functional studies
Measurement: association by data aggregation

Genes (206):
ABCB8, ACSM2A, ACTR3, ADO, AEN, AFMID, AGAP2, AIFM1, AKTIP, ANKS3, AP3M1, APBB2, APOF, ARSA, ARX, ATF3, ATG7, ATP5MG, ATP8B3, BCL9, BRK1, C14orf119, CADM3, CAPS2, CCT3,
CCT8L2, CD5L, CDC42EP3, CDYL, CENPU, CHIC2, CHMP5, CISD1, CITED1, CITED2, CLRN1, CMTM8, CNDP2, CNOT8, CNTNAP2, COASY, COQ8A, CRH, CRTC3, DHRS7, DNAJC10, DTD2, DTX3, DYNC1LI1, EFNB3,
EHMT2, EIF3D, EIF4ENIF1, ELL, EMX2, EPHB1, EPOR, EPS15, ERVFRD-1, EXOSC2, EXT2, EXTL1, FAM3D, FBXL12, FKBP14, FOXJ2, FOXK1, FOXO3, G3BP2, GALNT17, GALR1, GCLC, GDPD5, GHDC, GLI1,
GLYCTK, GPALPP1, GPC6, GRB7, GSTP1, HAUS8, HYAL2, INTS10, INTS4, ITGA3, ITGB1BP1, KANSL3, KCNJ4, KCNK3, KDELR3, KDSR, KGD4, KLF5, KLF7, KRT19, LAMB2, LARGE1, LIMA1, LNPEP, LNX2,
LRATD2, LSM8, MAGOHB, MAK16, MAMSTR, MBP, MCEMP1, METTL17, MGAT5, MICAL2, MINPP1, MMP17, MNT, MRPL52, MTPN, MUC20, NCAM1, NDEL1, NEDD4L, NFATC1, NFATC4, NFKBIZ, NIPSNAP1, NOTCH3, ORAI1,
OSBPL3, OSBPL5, P3H3, PAN2, PAOX, PCDHGB1, PDE8A, PFKFB2, PIGM, PIGV, PIP4K2C, PLCG2, PLEKHM1, POFUT3, POR, PRDM16, PRPF3, PRPF4, PSMA6, PTMA, PTPN3, RAB5B, RAP2A, RAP2B, RBM26,
RCE1, RIMOC1, RNASE4, RNFT2, RTBDN, RTKN, SCAMP1, SELENOV, SEMA6A, SFXN5, SHMT1, SIAH2, SLC12A7, SLC25A51, SMARCD2, SNAPIN, SNRNP48, SNRPD2, SOS1, SPPL2A, SPRED2, SPRY1, SSRP1, SWAP70, SYT7,
TAGLN2, TCAF1, TLE3, TM9SF2, TMEM121B, TMEM253, TNRC18, TP53, TRAPPC9, TRIM31, TSPAN31, TUFM, TUT7, UBAP1, UBC, UNC5A, USP2, USP3, USP48, WDR74, WIPF2, WWOX, XBP1, YBX3, ZBTB7B,
ZCCHC14, ZFAND2B, ZMIZ1, ZNF423, ZNF704, ZSWIM1
